# GO0034045 pre autophagosomal structure membrane

Organism: Mus musculus
Source: miEAA, miRWalk GO mature

microRNAs (7):
mmu-miR-26a-5p, mmu-miR-425-5p, mmu-miR-297a-5p, mmu-miR-149-5p, mmu-miR-301b-3p, mmu-miR-15a-5p, mmu-miR-324-3p
